Relations of Homo sapiens MRPL45 in curated interaction databases, through Pathway Commons

MRPL45 interacts with AARS2 (BioGRID) [PMID 34079125]; ABT1 (BioGRID) [PMID 33961781]; ACAD9 (BioGRID) [PMID 32877691]; ALYREF (IntAct/BioGRID) [PMID 30833792]; APOBEC3D (IntAct/BioGRID) [PMID 28514442]; ATAD3A (IntAct) [PMID 22453275]; ATAD3B (IntAct) [PMID 22453275]; AUH (BioGRID) [PMID 32877691]; AURKAIP1 (IntAct/BioGRID) [PMID 28514442, 29568061, 32737313]; C1QBP (BioGRID) [PMID 22904065, 32877691]; C8orf82 (BioGRID) [PMID 32877691]; CAVIN1 (IntAct/BioGRID) [PMID 32296183]; CCDC90B (BioGRID) [PMID 32877691]; CELF1 (BioGRID) [PMID 29395067]; CHCHD1 (IntAct/BioGRID) [PMID 32737313, 32877691]; CHMP4B (BioGRID) [PMID 31586073]; CLPP (BioGRID) [PMID 31056398, 32628020]; COX8A (BioGRID) [PMID 34079125]; CS (BioGRID) [PMID 32877691, 34079125]; CUL3 (IntAct/BioGRID) [PMID 21145461]; DAP3 (IntAct) [PMID 32737313]; DDX28 (BioGRID) [PMID 32877691]; DHX30 (BioGRID) [PMID 32877691]; DNAJC15 (BioGRID) [PMID 33957083]; DPF2 (BioGRID) [PMID 28533407].
MRPL45 interacts with ECT2 (BioGRID) [PMID 31586073]; ELAVL1 (BioGRID) [PMID 29395067]; EMD (IntAct/BioGRID) [PMID 32296183]; ENG (IntAct/BioGRID) [PMID 31540324]; ESR2 (IntAct) [PMID 21182203]; EXD2 (BioGRID) [PMID 32877691]; FAHD1 (BioGRID) [PMID 33961781]; FAM120A (BioGRID) [PMID 33961781]; FASTKD2 (BioGRID) [PMID 32877691]; FASTKD3 (BioGRID) [PMID 32877691]; FASTKD5 (BioGRID) [PMID 32877691]; FAU (BioGRID) [PMID 33961781]; FGF8 (IntAct/BioGRID) [PMID 28514442]; FOXB1 (IntAct/BioGRID) [PMID 25609649]; FOXL1 (IntAct/BioGRID) [PMID 25609649]; FOXS1 (IntAct/BioGRID) [PMID 25609649]; G3BP1 (IntAct/BioGRID) [PMID 19615732]; GADD45GIP1 (IntAct/BioGRID) [PMID 25278503, 28892042, 32737313, 33961781]; GATD3 (BioGRID) [PMID 32877691]; GFM1 (IntAct/BioGRID) [PMID 32737313, 32877691]; GFM2 (BioGRID) [PMID 32877691]; GLI4 (BioGRID) [PMID 33961781]; GPI (BioGRID) [PMID 26344197]; GRSF1 (BioGRID) [PMID 29395067, 32877691]; H1-7 (BioGRID) [PMID 33961781].
MRPL45 interacts with HINT2 (BioGRID) [PMID 32877691]; HNRNPA1 (BioGRID) [PMID 25324306]; HNRNPR (BioGRID) [PMID 22939629]; HNRNPU (BioGRID) [PMID 33961781]; HSCB (BioGRID) [PMID 33957083]; HSPD1 (IntAct/BioGRID) [PMID 29568061]; ILF3 (BioGRID) [PMID 22939629]; IMMP2L (BioGRID) [PMID 31617661]; KBTBD7 (IntAct/BioGRID) [PMID 20562859]; KIF14 (BioGRID) [PMID 31586073]; L1TD1 (IntAct) [PMID 25702638]; LARP7 (BioGRID) [PMID 29845934]; LIN28A (IntAct) [PMID 34816099]; LIN28B (BioGRID) [PMID 33961781]; LONP1 (BioGRID) [PMID 32877691]; LRPPRC (BioGRID) [PMID 32877691]; MALSU1 (IntAct/BioGRID) [PMID 28892042, 33961781]; MARCKSL1 (BioGRID) [PMID 22939629]; MCU (BioGRID) [PMID 32877691]; MCUB (BioGRID) [PMID 32877691]; MCUR1 (BioGRID) [PMID 32877691]; MDH2 (BioGRID) [PMID 32877691]; MEPCE (BioGRID) [PMID 29845934]; METTL15 (BioGRID) [PMID 32877691]; METTL17 (BioGRID) [PMID 32877691].
MRPL45 interacts with MGST3 (IntAct) [PMID 29568061]; MIEF1 (IntAct) [PMID 28892042]; MKI67 (IntAct/BioGRID) [PMID 26949251]; MRM1 (BioGRID) [PMID 29568061]; MRPL1 (IntAct/BioGRID) [PMID 26496610]; MRPL10 (IntAct/DIP/BioGRID) [PMID 22003127, 25278503, 28514442, 28892042, 32737313, 33961781]; MRPL11 (IntAct/BioGRID) [PMID 22939629, 25278503, 28892042, 32737313, 32877691]; MRPL12 (IntAct/DIP/BioGRID) [PMID 22003127, 28514442, 32737313, 33961781]; MRPL13 (IntAct/BioGRID) [PMID 22939629, 25278503, 28892042, 32737313, 33961781]; MRPL14 (IntAct) [PMID 25278503, 28892042, 32737313]; MRPL15 (IntAct/BioGRID) [PMID 22939629, 24981860, 25278503, 28892042, 32737313]; MRPL16 (IntAct) [PMID 25278503, 28892042, 32737313]; MRPL17 (IntAct/BioGRID) [PMID 24981860, 25278503, 28892042, 32737313]; MRPL18 (IntAct/BioGRID) [PMID 24981860, 25278503, 26344197, 28892042, 33961781]; MRPL19 (IntAct/BioGRID) [PMID 22939629, 24981860, 25278503, 28892042, 32737313]; MRPL2 (IntAct/BioGRID) [PMID 25278503, 28892042, 32737313, 33961781]; MRPL20 (IntAct) [PMID 25278503, 28892042, 32737313]; MRPL21 (IntAct/BioGRID) [PMID 24981860, 25278503, 28892042, 32737313]; MRPL22 (IntAct) [PMID 25278503, 28892042]; MRPL23 (IntAct/BioGRID) [PMID 25278503, 28892042, 32737313, 33961781]; MRPL24 (IntAct/BioGRID) [PMID 22939629, 25278503, 28892042, 32737313]; MRPL27 (IntAct/BioGRID) [PMID 24981860, 25278503, 28892042, 32737313, 33961781]; MRPL28 (IntAct/BioGRID) [PMID 25278503, 26186194, 28514442, 28892042, 32737313, 33961781]; MRPL3 (IntAct) [PMID 25278503, 28892042, 32737313]; MRPL30 (IntAct/BioGRID) [PMID 25278503, 28892042, 32737313, 33961781].
MRPL45 interacts with MRPL32 (IntAct/BioGRID) [PMID 22939629, 25278503, 28892042, 32737313]; MRPL33 (IntAct/BioGRID) [PMID 25278503, 28892042, 32737313, 33961781]; MRPL34 (IntAct) [PMID 25278503, 28892042, 32737313]; MRPL35 (IntAct/BioGRID) [PMID 25278503, 28514442, 28892042, 32737313, 33961781]; MRPL36 (IntAct) [PMID 25278503, 28892042, 32737313]; MRPL37 (IntAct/DIP/BioGRID) [PMID 22003127, 22939629, 25278503, 26186194, 26344197, 28514442 and 3 more]; MRPL38 (IntAct/BioGRID) [PMID 22939629, 24981860, 25278503, 28892042, 32737313]; MRPL39 (IntAct/BioGRID) [PMID 24981860, 25278503, 26186194, 26344197, 28514442, 28892042 and 2 more]; MRPL4 (IntAct/BioGRID) [PMID 24981860, 25278503, 26186194, 28514442, 28892042, 32737313 and 1 more]; MRPL40 (IntAct) [PMID 25278503, 28892042, 32737313]; MRPL41 (IntAct/BioGRID) [PMID 25278503, 28514442, 28892042, 32737313, 33961781]; MRPL42 (IntAct/BioGRID) [PMID 25278503, 28514442, 28892042, 32737313, 33961781]; MRPL43 (IntAct) [PMID 25278503, 28892042, 32737313]; MRPL44 (IntAct/BioGRID) [PMID 24981860, 25278503, 28892042, 32737313]; MRPL46 (IntAct/BioGRID) [PMID 25278503, 28892042, 32737313, 33961781]; MRPL47 (IntAct/BioGRID) [PMID 22939629, 25278503, 26186194, 28514442, 28892042, 32737313 and 1 more]; MRPL48 (IntAct) [PMID 25278503, 28892042, 32737313]; MRPL49 (IntAct/BioGRID) [PMID 24981860, 25278503, 28892042, 32737313]; MRPL50 (IntAct/BioGRID) [PMID 22939629, 25278503, 26496610, 28514442, 28892042, 32737313 and 1 more]; MRPL51 (IntAct/BioGRID) [PMID 22939629, 25278503, 28892042, 32737313, 33961781]; MRPL52 (IntAct/BioGRID) [PMID 25278503, 28892042, 33961781]; MRPL53 (IntAct/BioGRID) [PMID 25278503, 28892042, 32737313, 33961781]; MRPL54 (IntAct) [PMID 28892042, 32737313]; MRPL55 (IntAct) [PMID 28892042, 32737313]; MRPL57 (IntAct) [PMID 25278503, 28892042, 32737313].
MRPL45 interacts with MRPL58 (IntAct/BioGRID) [PMID 20186120, 25278503, 28892042, 32737313, 32877691]; MRPL9 (IntAct/BioGRID) [PMID 22939629, 25278503, 26344197, 26496610, 28892042, 32737313]; MRPS10 (IntAct/DIP) [PMID 22003127, 32737313]; MRPS11 (IntAct) [PMID 32737313]; MRPS12 (IntAct/BioGRID) [PMID 32737313, 32877691]; MRPS14 (IntAct) [PMID 32737313]; MRPS15 (IntAct) [PMID 32737313]; MRPS16 (IntAct) [PMID 32737313]; MRPS17 (IntAct) [PMID 32737313]; MRPS18A (IntAct/BioGRID) [PMID 24981860, 25278503, 28892042, 32737313]; MRPS18B (IntAct/DIP) [PMID 22003127, 32737313]; MRPS18C (IntAct) [PMID 32737313]; MRPS2 (IntAct) [PMID 32737313]; MRPS21 (IntAct) [PMID 32737313]; MRPS22 (IntAct) [PMID 32737313]; MRPS23 (IntAct) [PMID 32737313]; MRPS24 (IntAct) [PMID 32737313]; MRPS25 (IntAct) [PMID 32737313]; MRPS26 (IntAct/BioGRID) [PMID 32737313, 32877691]; MRPS27 (IntAct/DIP) [PMID 22003127, 32737313]; MRPS28 (IntAct) [PMID 32737313]; MRPS30 (IntAct/BioGRID) [PMID 25278503, 26186194, 28514442, 28892042, 32737313, 33961781]; MRPS31 (IntAct) [PMID 32737313]; MRPS33 (IntAct) [PMID 32737313]; MRPS34 (IntAct) [PMID 32737313].
MRPL45 interacts with MRPS35 (IntAct) [PMID 32737313]; MRPS5 (IntAct) [PMID 32737313]; MRPS6 (IntAct) [PMID 32737313]; MRPS7 (IntAct) [PMID 32737313]; MRPS9 (IntAct) [PMID 32737313]; MRRF (BioGRID) [PMID 32877691]; MTERF3 (BioGRID) [PMID 32877691]; MTG1 (BioGRID) [PMID 32877691]; MTG2 (BioGRID) [PMID 32877691]; MTIF2 (BioGRID) [PMID 32877691]; MTIF3 (BioGRID) [PMID 32877691]; MTNAP1 (BioGRID) [PMID 32877691]; MTRES1 (BioGRID) [PMID 32877691]; MTRF1 (BioGRID) [PMID 32877691]; MTRF1L (BioGRID) [PMID 32877691]; MTRFR (BioGRID) [PMID 32877691]; MYCN (BioGRID) [PMID 35013218]; NCAPD3 (IntAct/BioGRID) [PMID 26496610]; NDUFAB1 (IntAct) [PMID 28892042]; NDUFV1 (BioGRID) [PMID 26344197]; NEIL1 (BioGRID) [PMID 33961781]; NGRN (BioGRID) [PMID 32877691]; NUP42 (BioGRID) [PMID 33961781]; PDGFB (IntAct/BioGRID) [PMID 28514442]; PDHA1 (BioGRID) [PMID 34079125].
MRPL45 interacts with PDK1 (IntAct/BioGRID) [PMID 29568061]; PFDN5 (IntAct/BioGRID) [PMID 32296183]; PLEKHA3 (IntAct/BioGRID) [PMID 32296183]; PMPCA (BioGRID) [PMID 32877691]; PMPCB (BioGRID) [PMID 32877691]; PRC1 (BioGRID) [PMID 31586073]; PRKCI (IntAct/BioGRID) [PMID 31980649]; PRKCZ (BioGRID) [PMID 29491746]; PRKN (BioGRID) [PMID 33305682]; PRR3 (BioGRID) [PMID 33961781]; PRRC2A (BioGRID) [PMID 29395067]; PTCD3 (IntAct) [PMID 32737313]; PURG (BioGRID) [PMID 24981860]; RBMS2 (BioGRID) [PMID 33961781]; RBMS3 (BioGRID) [PMID 33961781]; RCC1L (BioGRID) [PMID 26344197]; RECQL4 (BioGRID) [PMID 29229926]; RHOG (BioGRID) [PMID 31871319]; RIGI (BioGRID) [PMID 32513696]; RPL13 (BioGRID) [PMID 33961781]; RPL13A (BioGRID) [PMID 33961781]; RPL17 (BioGRID) [PMID 33961781]; RPL19 (BioGRID) [PMID 33961781]; RPL26 (BioGRID) [PMID 33961781]; RPL27A (BioGRID) [PMID 33961781].
MRPL45 interacts with RPL35 (BioGRID) [PMID 33961781]; RPL37 (BioGRID) [PMID 33961781]; RPL6 (IntAct/BioGRID) [PMID 26186194, 28514442, 33961781]; RPS8 (IntAct/BioGRID) [PMID 26186194, 28514442, 33961781]; RPUSD3 (BioGRID) [PMID 32877691]; RPUSD4 (BioGRID) [PMID 32877691]; SDHB (BioGRID) [PMID 22939629, 26344197]; SLIRP (BioGRID) [PMID 32877691]; SNRNP70 (IntAct/BioGRID) [PMID 28514442, 29802200]; SPDYE4 (IntAct) [PMID 35016035]; SRSF3 (BioGRID) [PMID 33961781]; SRSF4 (BioGRID) [PMID 33961781]; SSBP1 (BioGRID) [PMID 32877691]; SURF1 (BioGRID) [PMID 32877691]; SYNJ2BP (BioGRID) [PMID 22939629]; TACO1 (BioGRID) [PMID 32877691]; TBRG4 (BioGRID) [PMID 32877691]; TEFM (BioGRID) [PMID 32877691]; TFAM (BioGRID) [PMID 32877691]; TMEM177 (BioGRID) [PMID 22939629]; TMEM70 (BioGRID) [PMID 32877691]; TRAP1 (BioGRID) [PMID 34079125]; TRIM23 (IntAct/BioGRID) [PMID 25416956]; TRIM67 (BioGRID) [PMID 36215168]; TRMT61B (IntAct/BioGRID) [PMID 29568061].
MRPL45 interacts with TRUB2 (BioGRID) [PMID 32877691]; TSFM (BioGRID) [PMID 32877691]; TUFM (BioGRID) [PMID 32877691]; UTP23 (BioGRID) [PMID 33961781]; VIRMA (BioGRID) [PMID 29507755]; VWA8 (BioGRID) [PMID 32877691]; YBX1 (BioGRID) [PMID 33961781]; YBX2 (BioGRID) [PMID 33961781]; ZC3H3 (BioGRID) [PMID 26186194]; ZC3H4 (BioGRID) [PMID 22939629]; ZC3HAV1 (BioGRID) [PMID 29395067]; ZNF131 (BioGRID) [PMID 26841866]; ZNF324B (IntAct/BioGRID) [PMID 28514442]; ZNF331 (IntAct/BioGRID) [PMID 28514442]; ZRANB1 (BioGRID) [PMID 35944360].
MRPL45 is in a complex with DAP3 (CORUM) [PMID 14681386]; GADD45GIP1 (IntAct) [PMID 14681455, 25838379, 26789594, 27023846]; KGD4 (CORUM) [PMID 14681386]; LACTB (CORUM) [PMID 14681386]; MRPL1 (IntAct/CORUM) [PMID 14681386, 14681455, 25838379, 26789594, 27023846]; MRPL10 (IntAct/CORUM) [PMID 14681386, 14681455, 25838379, 26789594, 27023846]; MRPL11 (IntAct/CORUM) [PMID 14681386, 14681455, 25838379, 26789594, 27023846]; MRPL12 (IntAct/CORUM) [PMID 14681386, 14681455, 25838379, 26789594, 27023846]; MRPL13 (IntAct/CORUM) [PMID 14681386, 14681455, 25838379, 26789594, 27023846]; MRPL14 (IntAct/CORUM) [PMID 14681386, 14681455, 25838379, 26789594, 27023846]; MRPL15 (IntAct/CORUM) [PMID 14681386, 14681455, 25838379, 26789594, 27023846]; MRPL16 (IntAct/CORUM) [PMID 14681386, 14681455, 25838379, 26789594, 27023846]; MRPL17 (IntAct/CORUM) [PMID 14681386, 14681455, 25838379, 26789594, 27023846]; MRPL18 (IntAct/CORUM) [PMID 14681386, 14681455, 25838379, 26789594, 27023846]; MRPL19 (IntAct/CORUM) [PMID 14681386, 14681455, 25838379, 26789594, 27023846]; MRPL2 (IntAct/CORUM) [PMID 14681386, 14681455, 25838379, 26789594, 27023846]; MRPL20 (IntAct/CORUM) [PMID 14681386, 14681455, 25838379, 26789594, 27023846]; MRPL21 (IntAct/CORUM) [PMID 14681386, 14681455, 25838379, 26789594, 27023846]; MRPL22 (IntAct/CORUM) [PMID 14681386, 14681455, 25838379, 26789594, 27023846]; MRPL23 (IntAct/CORUM) [PMID 14681386, 14681455, 25838379, 26789594, 27023846]; MRPL24 (IntAct/CORUM) [PMID 14681386, 14681455, 25838379, 26789594, 27023846]; MRPL27 (IntAct/CORUM) [PMID 14681386, 14681455, 25838379, 26789594, 27023846]; MRPL28 (IntAct/CORUM) [PMID 14681386, 14681455, 25838379, 26789594, 27023846]; MRPL3 (IntAct/CORUM) [PMID 14681386, 14681455, 25838379, 26789594, 27023846]; MRPL30 (IntAct/CORUM) [PMID 14681386, 14681455, 25838379, 26789594, 27023846].
MRPL45 is in a complex with MRPL32 (IntAct/CORUM) [PMID 14681386, 14681455, 25838379, 26789594, 27023846]; MRPL33 (IntAct/CORUM) [PMID 14681386, 14681455, 25838379, 26789594, 27023846]; MRPL34 (IntAct/CORUM) [PMID 14681386, 14681455, 25838379, 26789594, 27023846]; MRPL35 (IntAct/CORUM) [PMID 14681386, 14681455, 25838379, 26789594, 27023846]; MRPL36 (IntAct/CORUM) [PMID 14681386, 14681455, 25838379, 26789594, 27023846]; MRPL37 (IntAct/CORUM) [PMID 14681386, 14681455, 25838379, 26789594, 27023846]; MRPL38 (IntAct/CORUM) [PMID 14681386, 14681455, 25838379, 26789594, 27023846]; MRPL39 (IntAct/CORUM) [PMID 14681386, 14681455, 25838379, 26789594, 27023846]; MRPL4 (IntAct/CORUM) [PMID 14681386, 14681455, 25838379, 26789594, 27023846]; MRPL40 (IntAct/CORUM) [PMID 14681386, 14681455, 25838379, 26789594, 27023846]; MRPL41 (IntAct/CORUM) [PMID 14681386, 14681455, 25838379, 26789594, 27023846]; MRPL42 (IntAct/CORUM) [PMID 14681386, 14681455, 25838379, 26789594, 27023846]; MRPL43 (IntAct/CORUM) [PMID 14681386, 14681455, 25838379, 26789594, 27023846]; MRPL44 (IntAct/CORUM) [PMID 14681386, 14681455, 25838379, 26789594, 27023846]; MRPL46 (IntAct/CORUM) [PMID 14681386, 14681455, 25838379, 26789594, 27023846]; MRPL47 (IntAct/CORUM) [PMID 14681386, 14681455, 25838379, 26789594, 27023846]; MRPL48 (IntAct/CORUM) [PMID 14681386, 14681455, 25838379, 26789594, 27023846]; MRPL49 (IntAct/CORUM) [PMID 14681386, 14681455, 25838379, 26789594, 27023846]; MRPL50 (IntAct/CORUM) [PMID 14681386, 14681455, 25838379, 26789594, 27023846]; MRPL51 (IntAct/CORUM) [PMID 14681386, 14681455, 25838379, 26789594, 27023846]; MRPL52 (IntAct/CORUM) [PMID 14681386, 14681455, 25838379, 26789594, 27023846]; MRPL53 (IntAct/CORUM) [PMID 14681386, 14681455, 25838379, 26789594, 27023846]; MRPL54 (IntAct/CORUM) [PMID 14681386, 14681455, 25838379, 26789594, 27023846]; MRPL55 (IntAct/CORUM) [PMID 14681386, 14681455, 25838379, 26789594, 27023846]; MRPL57 (IntAct) [PMID 14681455, 25838379, 26789594, 27023846].
MRPL45 is in a complex with MRPL58 (IntAct) [PMID 14681455, 25838379, 26789594, 27023846]; MRPL9 (IntAct/CORUM) [PMID 14681386, 14681455, 25838379, 26789594, 27023846]; MRPS10 (CORUM) [PMID 14681386]; MRPS11 (CORUM) [PMID 14681386]; MRPS12 (CORUM) [PMID 14681386]; MRPS14 (CORUM) [PMID 14681386]; MRPS15 (CORUM) [PMID 14681386]; MRPS16 (CORUM) [PMID 14681386]; MRPS17 (CORUM) [PMID 14681386]; MRPS18A (IntAct/CORUM) [PMID 14681386, 14681455, 25838379, 26789594, 27023846]; MRPS18B (CORUM) [PMID 14681386]; MRPS18C (CORUM) [PMID 14681386]; MRPS2 (CORUM) [PMID 14681386]; MRPS21 (CORUM) [PMID 14681386]; MRPS22 (CORUM) [PMID 14681386]; MRPS23 (CORUM) [PMID 14681386]; MRPS24 (CORUM) [PMID 14681386]; MRPS25 (CORUM) [PMID 14681386]; MRPS26 (CORUM) [PMID 14681386]; MRPS27 (CORUM) [PMID 14681386]; MRPS28 (CORUM) [PMID 14681386]; MRPS30 (IntAct/CORUM) [PMID 14681386, 14681455, 25838379, 26789594, 27023846]; MRPS31 (CORUM) [PMID 14681386]; MRPS33 (CORUM) [PMID 14681386]; MRPS34 (CORUM) [PMID 14681386].
MRPL45 is in a complex with MRPS35 (CORUM) [PMID 14681386]; MRPS5 (CORUM) [PMID 14681386]; MRPS6 (CORUM) [PMID 14681386]; MRPS7 (CORUM) [PMID 14681386]; MRPS9 (CORUM) [PMID 14681386].